# cell differentiation in spinal cord

Organism: Mus musculus
Source: Gene Ontology annotations
Aspect: biological process
Evidence codes: IBA biological aspect of ancestor; IEA electronic annotation

The process in which relatively unspecialized cells acquire specialized structural and/or functional features that characterize the cells of the spinal cord. Differentiation includes the processes involved in commitment of a cell to a specific fate.

Genes annotated directly (2):
- Dbx1 (developing brain homeobox 1): involved in, IBA; IEA
- Notch1 (notch 1): involved in, IEA

Further genes annotated to more specific terms (62):
Ighmbp2, Mir17, Gdpd5, Tbx20, Phox2a, Cacna1a, Isl2, Hoxc10, Ascl1, Tctn1, Pax7, Mir19a, Gsx2, Draxin, Sox1, Sox13, Dync2h1, Foxn4, Lhx1, Wnt3a, Arhgap36, Nfe2l1, Sertm2, Ptch1, Gsx1,
Olig3, Wnt1, Pax3, Lhx3, Sox6, Mir19b-1, Olig2, Lbx1, Gdf7, Mir92-1, Gbx1, Lhx5, Shh, Lonrf2, Mnx1, Tal1, Gigyf2, Scyl1, Isl1, Dicer1, Dll4, Ift172, Gata2, Abt1, Hoxd10,
Dmrt3, Gli3, Cln8, Akt1, Lmo4, Lhx4, Scyl3, Zc4h2, Mir20a, Nkx2-2, Mir18, Gli2

Identifier: GO:0021515
Parent terms: is a cell differentiation; part of spinal cord development
Child terms with annotated genes: ventral spinal cord interneuron differentiation (11); spinal cord motor neuron differentiation (43); medial motor column neuron differentiation (2); spinal cord association neuron differentiation (13); commissural neuron differentiation in spinal cord (1); spinal cord oligodendrocyte cell differentiation (5)
